Relations of Homo sapiens MOAP1 in curated interaction databases, through Pathway Commons

MOAP1 interacts with ASPM (IntAct/BioGRID) [PMID 28514442, 33961781]; BAX (BIND/BioGRID/HPRD) [PMID 11060313, 15949439]; BCL2 (BIND/BioGRID/HPRD) [PMID 11060313]; BCL2L1 (BIND/BioGRID/HPRD) [PMID 11060313]; CACNA1A (IntAct/BioGRID) [PMID 21078624]; CAMK2D (IntAct/BioGRID) [PMID 25416956]; CCDC85B (IntAct/BioGRID/HPRD) [PMID 16189514]; CD40LG (BIND) [PMID 15949439]; DCAF1 (BioGRID) [PMID 27721409]; DDB1 (BioGRID) [PMID 27721409]; DISC1 (IntAct) [PMID 31413325]; DPPA2 (IntAct/BioGRID/HPRD) [PMID 16189514]; DYRK2 (BioGRID) [PMID 27721409]; FXR1 (IntAct/BioGRID) [PMID 21653829]; FZR1 (BioGRID) [PMID 22529100]; HUNK (IntAct) [PMID 35914814]; LATS1 (IntAct/BioGRID) [PMID 25416956, 31515488]; LCOR (IntAct) [PMID 35914814]; MAGEH1 (IntAct/BioGRID/HPRD) [PMID 16189514]; MAP1LC3A (BioGRID) [PMID 33783314]; MAP1LC3B (BioGRID) [PMID 33783314]; MAP1LC3C (BioGRID) [PMID 33783314]; MAX (BIND) [PMID 12808131]; MBIP (IntAct/BioGRID) [PMID 25416956]; MEOX2 (BioGRID) [PMID 32296183].
MOAP1 interacts with MYO5C (IntAct/BioGRID) [PMID 28514442, 33961781]; MYO9B (IntAct/BioGRID) [PMID 28514442]; PLEC (IntAct/BioGRID) [PMID 30021884]; PNMA1 (IntAct/BioGRID) [PMID 28514442, 33961781]; PNMA2 (IntAct/BioGRID) [PMID 28514442, 33961781]; PNMA5 (IntAct/BioGRID) [PMID 25416956]; PNMA6A (BioGRID) [PMID 33961781]; PNMA8A (IntAct/BioGRID) [PMID 28514442, 33961781]; PPP2R3C (IntAct/BioGRID) [PMID 32296183]; RASSF1 (BIND/HPRD) [PMID 15949439]; RASSF6 (BioGRID) [PMID 19797269]; RPS27A (DIP) [PMID 17535899]; RUSC1 (IntAct/BioGRID) [PMID 32296183]; SIRT2 (IntAct/BioGRID) [PMID 28514442, 33961781]; SPG11 (IntAct); SQSTM1 (BioGRID) [PMID 33393215]; THOC1 (IntAct/BioGRID) [PMID 25416956, 31515488, 32296183]; TNFRSF10A (BIND/HPRD) [PMID 15949439]; TNFRSF1A (BIND/HPRD) [PMID 15949439]; TRIM39 (BioGRID) [PMID 19100260]; UBA52 (DIP) [PMID 17535899]; UBB (DIP) [PMID 17535899]; UBC (IntAct/DIP) [PMID 17535899]; UBQLN2 (IntAct/BioGRID) [PMID 32296183]; UBQLN4 (IntAct/BioGRID/HPRD) [PMID 16713569].
MOAP1 interacts with UBR5 (BioGRID) [PMID 27721409]; ZMYND12 (IntAct/BioGRID) [PMID 32296183].